Organism: Homo sapiens
Source: miEAA, GO Annotations indirect mature

microRNAs (7):
hsa-miR-22-3p, hsa-miR-203a-3p, hsa-miR-4251, hsa-miR-4329, hsa-miR-580-3p, hsa-miR-4303, hsa-miR-6761-5p

microRNA set: positive regulation of phosphatidylinositol biosynthetic process (GO:0010513)
